Organism: Homo sapiens
Source: MSigDB 2026.2.Hs, Human Phenotype Ontology

Members (31):
- ACVR1 (activin A receptor type 1)
- BMPR1B (bone morphogenetic protein receptor type 1B)
- BNIP1 (BCL2 interacting protein 1)
- BRD4 (bromodomain containing 4)
- CANT1 (calcium activated nucleotidase 1)
- DLK1 (delta like non-canonical Notch ligand 1)
- FANCI (FA complementation group I)
- FZD2 (frizzled class receptor 2)
- GDF5 (growth differentiation factor 5)
- HDAC8 (histone deacetylase 8)
- HOXA13 (homeobox A13)
- LAMA5 (laminin subunit alpha 5)
- LEF1 (lymphoid enhancer binding factor 1)
- MAU2 (MAU2 sister chromatid cohesion factor)
- MEG3 (maternally expressed 3)
- NIPBL (NIPBL cohesin loading factor)
- NOG (noggin)
- PCNT (pericentrin)
- RAD21 (RAD21 cohesin complex component)
- ROBO1 (roundabout guidance receptor 1)
- RTL1 (retrotransposon Gag like 1)
- SALL4 (spalt like transcription factor 4)
- SETBP1 (SET binding protein 1)
- SF3B4 (splicing factor 3b subunit 4)
- SMC1A (structural maintenance of chromosomes 1A)
- SMC3 (structural maintenance of chromosomes 3)
- SOX9 (SRY-box transcription factor 9)
- SRCAP (Snf2 related CREBBP activator protein)
- TBX5 (T-box transcription factor 5)
- TOP2B (DNA topoisomerase II beta)
- VPS35L (VPS35 endosomal protein sorting factor like)

Gene list: HP_SHORT_1ST_METACARPAL
Short 1st metacarpal. A developmental defect characterized by reduced length of the first metacarpal (long bone) of the hand. [https://orcid.org/0000-0002-0736-9199]
Exact source: HP:0010034
